Disease: mucopolysaccharidosis II
Species: Xenopus tropicalis
Database: Alliance of Genome Resources disease annotations
Description: A mucopolysaccharidosis characterized by a deficiency of the lysosomal enzyme iduronate sulfatase.
Identifier: DOID:12799
Synonyms: deficiency of iduronate-2-sulphatase; Hunter's syndrome; Hunter syndrome; Hunter syndrome, gargoylism; I2S Deficiency; IDS deficiency
Parent terms: is a mucopolysaccharidosis; is a X-Linked Intellectual Developmental Disorders
Evidence codes: IEA electronic annotation

Associated genes (1):
- ids (iduronate 2-sulfatase): implicated via orthology, IEA based on IDS (Hsa), Ids (Mmu), ids (Dre)
